Organism: Homo sapiens
Source: Enrichr library Azimuth 2023
Set type: marker genes of a cell type
Resource: https://azimuth.hubmapconsortium.org/

Genes (9):
ACTA1, BSCL2, CEP19, LYVE1, MMRN1, MPP7, MYL1, NFATC1, TSPEAR

Gene list: Fetal Development-L2-Muscle-Lymphatic Endothelial Cells
